# regulation of microtubule polymerization or depolymerization

Organism: Xenopus laevis
Source: Gene Ontology annotations
Aspect: biological process
Evidence codes: IEA electronic annotation; ISS sequence or structural similarity

Any process that modulates the frequency, rate or extent of microtubule polymerization or depolymerization by the addition or removal of tubulin heterodimers from a microtubule.

Genes annotated directly (1):
- ska3.L (spindle and kinetochore associated complex subunit 3 L homeolog): acts upstream of or within, ISS

Genes annotated directly: acts upstream of or within, IEA (8):
- stmn1.L (stathmin 1 L homeolog)
- stmn1.S (stathmin 1 S homeolog)
- stmn2.L (stathmin 2 L homeolog)
- stmn2.S (stathmin 2 S homeolog)
- stmn3.L (stathmin 3 L homeolog)
- stmn3.S (stathmin 3 S homeolog)
- stmn4.L (stathmin 4 L homeolog)
- stmn4.S (stathmin 4 S homeolog)

Further genes annotated to more specific terms (17):
- apc.L (adenomatous polyposis coli L homeolog)
- camsap1.S (calmodulin regulated spectrin associated protein 1 S homeolog)
- clasp1.L (cytoplasmic linker associated protein 1 L homeolog)
- clasp1.S (cytoplasmic linker associated protein 1 S homeolog)
- drg1.L (developmentally regulated GTP binding protein 1 L homeolog)
- fgf13.L (fibroblast growth factor 13 L homeolog)
- haus2.L (HAUS augmin like complex subunit 2 L homeolog)
- haus3l.L (HAUS augmin like complex subunit 3 like L homeolog)
- haus4.L (HAUS augmin like complex subunit 4 L homeolog)
- haus5.L (HAUS augmin like complex subunit 5 L homeolog)
- haus6.L (HAUS augmin like complex subunit 6 L homeolog)
- haus7.S (HAUS augmin like complex subunit 7 S homeolog)
- haus8.L (HAUS augmin like complex subunit 8 L homeolog)
- spast.L (spastin L homeolog)
- spast.S (spastin S homeolog)
- spef1.S (sperm flagellar 1 S homeolog)
- tbcd.L (tubulin folding cofactor D L homeolog)

Identifier: GO:0031110
Parent terms: is a regulation of microtubule cytoskeleton organization
Regulates: regulates microtubule polymerization or depolymerization
Child terms with annotated genes: negative regulation of microtubule polymerization or depolymerization (8); positive regulation of microtubule polymerization or depolymerization (3); regulation of microtubule polymerization (12); regulation of microtubule depolymerization (7)
